Organism: Homo sapiens
Source: Probes & Drugs

Targets (4):
- ADRA1B (adrenoceptor alpha 1B): cellular pActivity 8.24
- ADRA1D (adrenoceptor alpha 1D): cellular pActivity 9.29
- ADRA1A (adrenoceptor alpha 1A): cellular pActivity 9.39
- HTR1A (5-hydroxytryptamine receptor 1A): cellular pActivity 8.61

Compound: PD070970
